Short metacarpal
Homo sapiens, DisGeNET, all sources

UMLS: C1837084
Class: Finding

Score 0.1 to 0.3 (66):
BGN, COL2A1, COL9A3, COL11A2, COMP, SLC26A2, EXT1, EXT2, FBN1, FGFR1, FLNA, FLNB, GNAS, GPX4, HOXD13, IHH, KCNJ2, LTBP3, NHS, NPR2, ROR2, DDR2, PCYT1A, PDE3A, PDE4D,
PEX7, PHYH, PRKAR1A, PTHLH, PTH1R, RMRP, RPS6KA3, SMARCA2, MAP3K7, TRPS1, GDF5, TRIP11, LONP1, CHST3, HDAC4, EIF4A3, CD96, CWC27, CHSY1, POGZ, RAB3GAP2, COG4, POC1A, DONSON, IFT52,
PRMT7, DYM, BPNT2, HHAT, IFT80, XYLT1, P3H1, SIL1, PORCN, RAB33B, RSPRY1, SLC39A13, B3GALT6, B3GLCT, VPS13B, RNU4ATAC
